ZNF594 (zinc finger protein 594)
Homo sapiens, ChEA3, GTEx co-expression library

Content: the 300 genes whose expression follows the factor's most closely across GTEx samples

Co-expressed genes (300):
ZNF780B, ZNF302, ZNF605, ZNF132, ZSCAN30, ZSCAN26, ZBED8, ZBTB26, ZNF175, ZNF585B, ZNF248, EPM2AIP1, ZNF253, ZNF181, ZNF606, ZNF585A, TIGD7, DROSHA, ZNF334, SPIN3, ZNF37A, POGZ, ZNF638, ZNF549, ANKRD26,
TRIM52, ZNF527, GFOD3P, ZNF320, ZNF471, MIR4453HG, SUPT7L, PHC1, ZNF226, GPALPP1, PNISR, CCDC66, ZNF793, ZNF785, ZNF493, MTERF4, NEK9, NEURL4, MLH3, TIA1, C8orf44, ZRANB2, HEMK2, ZNF528, ZNF510,
TUBGCP4, FAM218A, SH2B1, ZFP37, WDR6, ZNF776, ZNF512, ZNF285, KRIT1, OR10AD1, CEP290, ZNF660, ZNF37BP, RBM4B, STAM-DT, METRNL, ZNF76, U2SURP, RPAP2, TRIM68, ZNF404, ZNF135, TIGD1, ZNF540, PPP1R3E,
TOGARAM1, ZNF75A, ZNF772, THUMPD3-AS1, ZNF827, L3MBTL1, CEP295, ZFP62, ZKSCAN8P1, CROCCP3, SLC25A27, DMTF1, ZNF177, PRPF40B, ZNF197, ZNF418, GPRASP1, ACVR2B, HERC2, RBM12B, PAN2, ZNF599, ZNF112, ZNF626, DTX3,
JRK, TP53BP1, POLR1HASP, DDX17, ZNF214, KPNA5, ZNF607, SP4, ING5, DNAJC3-DT, ZNF337, TNRC6A, RIC3, DFFB, ZNF23, EML5, SLC2A11, ZNF879, TTC14, RBFADN, ZNF551, CASP8AP2, TTC28-AS1, SERPINB8, CAPS2,
ZNF491, ZNF781, ZNF182, EIF4A2, MGA, CPLANE1, C2CD5, RAD52, CARF, PTCD3, ZNF32-AS1, ARRDC1-AS1, DCAF17, TRMT13, ERCC3, ICE2, ATM, ITPRIP, ELP2, TMEM8B, HMG20A, GPATCH8, VN1R1, ARMCX2, IFT46,
MRPS25, ZFP14, MTA1, BLTP1, RBM45, ZNF441, ZKSCAN7, MTRFR, ZNF507, ZNF154, BCDIN3D-AS1, ZNF419, KLHDC1, ZNF767P, CAPRIN2, SMARCC2, ZBED8L, ZNF614, KLF3-AS1, OSGEPL1, CAPN10-DT, CUL7, SNRNP70, ZFP30, CPSF6,
ZNF790, CLHC1, MTRNR2L4, ZDBF2, STX16, ZNF420, FAN1, PATZ1, PTGR3, SRSF1, SNHG21, ARMCX4, ZFP2, ATXN2, RBM26, ZSCAN9, ZNF582, MKRN7P, MPHOSPH8, TRO, LRCH3, ZNF436-AS1, ZNF514, ZNF91, NICN1,
TAS2R14, OSGEP, TSC2, TSC1, ARL14EP, MTNAP1, BBS1, RFXAP, ZNF547, TUBGCP6, IFT172, ZNF235, ZFP82, C1orf220, LUC7L3, ZSCAN23, ANKS3, BIVM, ZNF737, LINC00665, ZNF721, SLF2, RPRD2, TARDBP, RNPC3,
NINL, ZMAT1, ZNF286A, GGT7, KRABD4, KCTD7, MELTF-AS1, GIN1, VPS13C, PSIP1, ZNF140, ZSCAN12, DRC4, ZNF671, KLHL22, PRMT7, USP22, ZNF568, MTERF2, LINC02102, AGO3, BICD1, SEC31B, BAZ1B, HNRNPA1L2,
LINC02021, USP51, LINC02449, ZNF283, DICER1-AS1, FUBP1, MATCAP1, ZNF83, ZNF542P, RNF139-DT, ZNF337-AS1, SAFB2, CTBP1, MPHOSPH9, PYGO1, TJAP1, ZIK1, ZNF280D, ZNF532, TSPO, KLF4, CELF6, ICE1, HNRNPA2B1, GOLGA8A,
ZNF529, ZNF133, ZNF596, ZMYM3, GNB2, ZNF518A, TNFRSF10A, KBTBD3, GATAD2A, USP45, HEATR6, RTL5, ICA1L, FANCL, ZNF32-AS2, ZBTB41, IFT80, TUT4, UQCC1, ZNF517, TTC3, ZNF835, PLK3, STAG3L5P, HERC1
